# Vocal Cord Paralysis

Organism: Homo sapiens
Source: Rat Genome Database disease ontology annotations
Evidence codes: IAGP association of genotype and phenotype

Congenital or acquired paralysis of one or both VOCAL CORDS. This condition is caused by defects in the CENTRAL NERVOUS SYSTEM, the VAGUS NERVE and branches of LARYNGEAL NERVES. Common symptoms are VOICE DISORDERS including HOARSENESS or APHONIA.

Genes annotated directly (14):
- EFTUD2 (elongation factor Tu GTP binding domain containing 2): IAGP from ClinVar
- OCRL (OCRL inositol polyphosphate-5-phosphatase): IAGP from ClinVar PMID:19390221
- NEK1 (NIMA related kinase 1): IAGP from ClinVar PMID:263520
- SDHD (succinate dehydrogenase complex subunit D): IAGP from ClinVar PMID:25741868
- TRPV4 (transient receptor potential cation channel subfamily V member 4): IAGP from ClinVar PMID:20037586
- DDX3X (DEAD-box helicase 3 X-linked): IAGP from ClinVar
- DYNC1H1 (dynein cytoplasmic 1 heavy chain 1): IAGP from ClinVar PMID:25741868
- ACTB (actin beta): IAGP from ClinVar PMID:25741868
- ELN (elastin): IAGP from ClinVar PMID:28492532
- FOXG1 (forkhead box G1): IAGP from ClinVar PMID:25741868
- CHD4 (chromodomain helicase DNA binding protein 4): IAGP from ClinVar PMID:25741868
- CREBBP (CREB binding lysine acetyltransferase): IAGP from ClinVar PMID:25741868
- SLC52A3 (solute carrier family 52 member 3): IAGP from ClinVar PMID:25741868
- KDM6A (lysine demethylase 6A): IAGP from ClinVar PMID:23076834

Further genes annotated to more specific terms (5):
COL5A1, GDAP1, LOC101448202, LRSAM1, SLC5A7

Identifier: DOID:9000586
Synonyms: Acquired Vocal Cord Palsy; Bilateral Vocal Cord Paresis; Congenital Vocal Cord Palsy; Laryngeal Paralyses; Laryngeal Paralysis; Partial Paralysis (Paresis) Vocal Cords
Parent terms: is a Vagus nerve disease; is a laryngeal disease; is a Paralysis
Child terms with annotated genes: autosomal recessive axonal Charcot-Marie-Tooth disease with vocal cord paresis (4); autosomal dominant distal hereditary motor neuronopathy 7 (1)
